Organism: Homo sapiens
Source: Enrichr library Rummagene transcription factors
Set type: gene sets mined from supplementary tables of open-access papers
Resource: https://rummagene.com/

Genes (112):
- PC (pyruvate carboxylase)
- INF2 (inverted formin 2)
- GALE (UDP-galactose-4-epimerase)
- KRT18 (keratin 18)
- ACD (ACD shelterin complex subunit and telomerase recruitment factor)
- FASTKD4 (FASTK mitochondrial RNA regulator 4)
- CYC1 (cytochrome c1)
- GOT2 (glutamic-oxaloacetic transaminase 2)
- SLC6A9 (solute carrier family 6 member 9)
- MAP2K3 (mitogen-activated protein kinase kinase 3)
- PLA2G15 (phospholipase A2 group XV)
- DGKA (diacylglycerol kinase alpha)
- CAMKK1 (calcium/calmodulin dependent protein kinase kinase 1)
- POR (cytochrome p450 oxidoreductase)
- CD9 (CD9 molecule)
- ENTPD6 (ectonucleoside triphosphate diphosphohydrolase 6)
- ZNF185 (zinc finger protein 185 with LIM domain)
- TSPAN15 (tetraspanin 15)
- CCDC88B (coiled-coil and HOOK domain protein 88B)
- CDKN1A (cyclin dependent kinase inhibitor 1A)
- LOXL1 (lysyl oxidase like 1)
- MAP3K14 (mitogen-activated protein kinase kinase kinase 14)
- PLEKHA6 (pleckstrin homology domain containing A6)
- B3GNT3 (UDP-GlcNAc:betaGal beta-1,3-N-acetylglucosaminyltransferase 3)
- PCYT2 (phosphate cytidylyltransferase 2, ethanolamine)
- CLTB (clathrin light chain B)
- GPRC5C (G protein-coupled receptor class C group 5 member C)
- CTSD (cathepsin D)
- SEC61A1 (SEC61 translocon subunit alpha 1)
- FHL2 (four and a half LIM domains 2)
- CCDC86 (coiled-coil domain containing 86)
- ADAM15 (ADAM metallopeptidase domain 15)
- SFXN3 (sideroflexin 3)
- SLC27A4 (solute carrier family 27 member 4)
- ALAS1 (5'-aminolevulinate synthase 1)
- PTGES2 (prostaglandin E synthase 2)
- MVK (mevalonate kinase)
- EEPD1 (endonuclease/exonuclease/phosphatase family domain containing 1)
- TNS4 (tensin 4)
- DNTTIP1 (deoxynucleotidyltransferase terminal interacting protein 1)
- PLP2 (proteolipid protein 2)
- SHISAL1 (shisa like 1)
- ITGB5 (integrin subunit beta 5)
- PRMT7 (protein arginine methyltransferase 7)
- VAC14 (VAC14 component of PIKFYVE complex)
- GPR153 (G protein-coupled receptor 153)
- UBA1 (ubiquitin like modifier activating enzyme 1)
- USP2 (ubiquitin specific peptidase 2)
- AXL (AXL receptor tyrosine kinase)
- FLOT2 (flotillin 2)
- P4HB (prolyl 4-hydroxylase subunit beta)
- SLC48A1 (solute carrier family 48 member 1)
- UFD1 (ubiquitin recognition factor in ER associated degradation 1)
- TRIM47 (tripartite motif containing 47)
- KRT81 (keratin 81)
- SLC12A4 (solute carrier family 12 member 4)
- TFF1 (trefoil factor 1)
- COQ9 (coenzyme Q9)
- QSOX1 (quiescin sulfhydryl oxidase 1)
- BCAR3 (BCAR3 adaptor protein, NSP family member)
- SEMA3B (semaphorin 3B)
- SGSH (N-sulfoglucosamine sulfohydrolase)
- ENO2 (enolase 2)
- AUP1 (AUP1 lipid droplet regulating VLDL assembly factor)
- PSEN2 (presenilin 2)
- SNAI1 (snail family transcriptional repressor 1)
- MYO15B (myosin XVB)
- PDE2A (phosphodiesterase 2A)
- WFS1 (wolframin ER transmembrane glycoprotein)
- NCLN (nicalin)
- CPNE7 (copine 7)
- PREB (prolactin regulatory element binding)
- PPL (periplakin)
- TIMM44 (translocase of inner mitochondrial membrane 44)
- PPP2R2C (protein phosphatase 2 regulatory subunit Bgamma)
- TMEM205 (transmembrane protein 205)
- SLC25A23 (solute carrier family 25 member 23)
- FLNA (filamin A)
- THBD (thrombomodulin)
- HPCAL1 (hippocalcin like 1)
- ARHGEF4 (Rho guanine nucleotide exchange factor 4)
- PTDSS2 (phosphatidylserine synthase 2)
- TMEM214 (transmembrane protein 214)
- RNPEPL1 (arginyl aminopeptidase like 1)
- NOP16 (NOP16 nucleolar protein)
- HSF1 (heat shock transcription factor 1)
- RANGAP1 (Ran GTPase activating protein 1)
- CYB561 (cytochrome b561)
- SAMD10 (sterile alpha motif domain containing 10)
- SLC75A1 (solute carrier family 75 member 1)
- CARS1 (cysteinyl-tRNA synthetase 1)
- NGEF (neuronal guanine nucleotide exchange factor)
- PUS1 (pseudouridine synthase 1)
- SLC1A4 (solute carrier family 1 member 4)
- DDX56 (DEAD-box helicase 56)
- DLGAP4 (DLG associated protein 4)
- SERPINB1 (serpin family B member 1)
- ITGB4 (integrin subunit beta 4)
- PRKCSH (PRKCSH beta subunit of glucosidase II)
- RETREG2 (reticulophagy regulator family member 2)
- S100A16 (S100 calcium binding protein A16)
- EEF2K (eukaryotic elongation factor 2 kinase)
- CENPT (centromere protein T)
- FARSA (phenylalanyl-tRNA synthetase subunit alpha)
- MED24 (mediator complex subunit 24)
- HR (HR lysine demethylase and nuclear receptor corepressor)
- PYGB (glycogen phosphorylase B)
- EXOC3 (exocyst complex component 3)
- CSRP1 (cysteine and glycine rich protein 1)
- CLCN7 (Cl-/H+ antiporter 7)
- FA2H (fatty acid 2-hydroxylase)
- PRR15 (proline rich 15)

Gene list: PMC10130768-LSA-2023-01950 TableS5.xlsx-Genes Repressed In Primary PCa-BAZ2A-TAM Repressed In BAZ2A High Primary PCa BAZ2A
Study: PMC10130768
